# protein tyrosine phosphatase activity (GO:0004725)

Organism: Caenorhabditis elegans
Source: WormEnrichr library GO Molecular Function 2018
Set type: genes annotated to a Gene Ontology molecular function

Genes (12):
cdc-14, cdc-25.1, cdc-25.2, cdc-25.3, cdc-25.4, clr-1, daf-18, eya-1, ida-1, ptp-3, ptp-4A2, ptp-8
